# MP_DECREASED_GRANULOCYTE_NUMBER

Organism: Mus musculus
Source: MSigDB 2026.2.Mm, Mammalian Phenotype Ontology

fewer than expected number of leukocytes that have abundant granules in the cytoplasm, including basophils, neutrophils, and eosinophils

Members (248):
Pcsk9 Zfp36l2 Ccr2 Plscr1 Gnmt Il17rb Cerk Clic5 Arhgap15 Nampt Itgb2 Mthfd1 C3ar1 Socs1 Fcer1a Fas Mospd2 Pnma8b Hax1 Stx11 Tlr5 Cebpe Arhgef5 Cdc7 Lbp
Gadd45a Morrbid Bag3 Il22 Plac9 Mitf C1ql3 Fbxo10 Myb Tet1 Marchf8 Ccr3 Rexo2 Ccl3 Cps1 Zftraf1 Mfng Susd6 Srgn Slc37a4 Sgpl1 Ltb4r1 Clec4e Kcnj10 Itgam
Rab27a Lmo2 Nbeal2 1700016L21Rik Avp Ccr4 Wac Ltbp4 Msn Pik3cg Riox2 Ndst2 Myd88 Csf2rb Bcl6b Cyth2 Prkdc Atp5if1 Cxcl9 Kera Arid4a Chmp4c Tmem127 Tnfrsf1a G6pc3
Mvk Acvr2a Macroh2a1 Gfi1 Il4 Stat5a Pebp1 Fasl Abcc5 Pycr2 Il5 Cd44 Nos2 Mgrn1 F3 Synj1 Lgals2 Rnase2a Nudt15 Il17a Ikzf1 Itgal Acta2 Ly6a Pkn1
Itgae Fhit Kiss1r Pard3 Fstl1 Galnt1 Cxcl5 Serpinb1a Rabggta Pla2g10 Tnip1 Pik3r6 Glra2 Mfap2 Ecm1 Cd177 Mtor D030056L22Rik Ablim3 Chst3 Usp45 Aspscr1 Col4a3 Cd34 Bdp1
Fastk Ifitm1 Nlrp12 Rag1 Blnk Il17ra Csf3 Il13 Tspan9 Gt(ROSA)26Sor Il1rl1 Usp32 Mif Ccl11 Csf3r Mir142 Pml Spata24 Itgb7 Adss2 Ifnb1 Prdm11 Il23a Tbk1 Gfi1b
Nfatc2ip Flnb Mdm2 Cst7 Lgals3 Atp5mg Ptgs2os Selp Samd9l Pfkfb2 Trem1 Serpinb2 Adamts16 Pcdhb13 Trib1 Dicer1 E2f4 Sin3b Gsx1 Chic1 Tmem150b Btk C5ar2 Gab2 Clk1
Cd300a Atl2 Prkcd Gigyf2 Cpa3 Chrna7 Got1 Ltbr Sdhb Sfrp1 Zeb1 Hdc C3 Cxcl15 Map3k14 Cd19 Son Cr2 Bhlhe41 Kitl Zfp771 Mfap5 Hmgn5 Cd40 Cebpa
Gnai2 Jam3 Il33 Mpl Trp53 Il21r Il1r1 Tifab Mgat4b Cd47 Msi2 Fech Il1rl2 Il25 Mcpt8 Gata1 Ccr1 Rac2 Zfp595 Lrrk1 Lig4 Lum Fam3d Dnal1 Bmal1
Hnrnph1 Lrfn2 Ep300 Zfp574 Wfdc2 Ms4a4a Cd101 Cftr Spi1 Ube2b Has1 Gnao1 Kit Cnn2 Ccdc198 Tmem115 Prf1 Asxl1 Sele Ampd1 Cib1 Crbn Hells

Exact source: MP:0000334
